4-trimethylammoniobutyraldehyde dehydrogenase (NAD+) activity
Caenorhabditis elegans, Gene Ontology annotations

Catalysis of the reaction: 4-(trimethylamino)butanal + NAD+ + H2O = 4-(trimethylamino)butanoate + NADH + 2 H+.

Identifier: GO:0047105
Parent terms: is a aldehyde dehydrogenase (NAD+) activity
Aspect: molecular function
Evidence codes: IBA biological aspect of ancestor

Genes annotated directly (2):
- alh-11 (Aldehyde dehydrogenase domain-containing protein): enables, IBA
- alh-12 (Aldehyde dehydrogenase domain-containing protein): enables, IBA
